# Akathisia

Organism: Homo sapiens
Source: DisGeNET, all sources
Class: Sign or Symptom

Score 0.3 or more (4):
- ADCYAP1 (adenylate cyclase activating polypeptide 1)
- CACNA1C (calcium voltage-gated channel subunit alpha1 C)
- MAPT (microtubule associated protein tau)
- RAI1 (retinoic acid induced 1)

Score below 0.1, mostly text-mined (11):
PRL, DRD2, ADORA1, ADORA2A, ADORA3, CTBP1, NQO1, DRD3, ABCB1, RGS2, ANKK1

UMLS: C0392156
